# SPT21

Organism: Saccharomyces cerevisiae
Source: YeastEnrichr library PPI Hubs BioGRID 2018
Set type: interaction partners of the named gene

Genes (221):
SDA1, SLA1, CRM1, TRA1, YPK1, SNF2, PDB1, RXT2, BMH1, APS3, DNM1, YKT6, NDE1, RVB2, MRC1, VMA6, KAP95, RRM3, TAF14, GCR2, HTZ1, PDR1, VMA10, TAF10, KAR1,
AKL1, GCD1, ACS1, SSD1, NIC96, PEP3, GAL11, RSP5, MPT5, NPL6, ORC1, MPM1, GVP36, YGR126W, MED7, HHF1, GFA1, SDS23, CLU1, NUP192, GTT3, GAL7, SSE2, IVY1, MIR1,
RPT2, SGF73, PEP8, NEW1, AVL9, SRO9, SEC21, HXT3, VPS35, NRD1, GLC7, SWI3, COP1, ALD4, YRA2, BEM2, CCT4, MKT1, CCT5, CDC33, UPF3, LYS12, RTN1, HSP42, GPD2,
PLP1, SEC3, VMA8, TCB1, SLA2, CCT2, CDC20, ISW1, SEC28, IDH1, EIS1, SKY1, AHA1, SPC98, CHD1, SDS22, BZZ1, CAJ1, RIX7, MYO2, YGR017W, SSB1, NGG1, CDH1, MDJ1,
CSE1, ARP2, HXK1, SIN3, YKR018C, NUP188, RHO5, PFK2, VMS1, ADR1, HTB2, SMC3, TAF6, HEK2, YLR287C, HTA2, HFI1, SRC1, KSP1, SNF12, RTG1, SNF5, UBP15, RPN8, UFD4,
HHT1, RPB10, CST6, CDC14, HXT7, VMA13, RGR1, LSM1, RSC8, SWC4, YPD1, CCR4, CHP1, NUM1, HAP1, SPT10, ARP4, GAL2, CCT7, SEC31, GAL10, SRP14, TCO89, CDC16, NPR3,
SPT7, VMA1, END3, MLC1, SRV2, NUT2, STE12, SEC27, STH1, SWI1, RSC3, SEC18, MED11, KGD1, UBC1, RPN1, WHI3, RPT1, RPT3, GUS1, AIM3, DHH1, ADE5, NBP1, NET1,
ATP1, CDC39, BMH2, SSN2, FAS2, PAT1, NPA3, POX1, RVS167, RTG3, BBC1, HTB1, SMT3, RNR4, RQC1, LSC1, RET2, IKI3, PCT1, GCN1, RPT5, CMI7, MCM7, TAF5, RVS161,
TAF12, HRR25, BBP1, RTT102, CDC9, RPN3, SAC6, GAL1, PUF3, CDC34, CAT8, APJ1, APA1, HOG1, GIC2, GBP2, UBP8, FAR1, GCN5, TRX2, LTV1
